# LYL1 (LYL1 basic helix-loop-helix family member)

Organism: Homo sapiens
Source: ChEA3 tissue library, ovary
Content: genes co-expressed with the factor in samples of this tissue

Co-expressed genes (300):
NKG7, PSTPIP1, KEL, WDR81, SLC1A7, THBD, ATG2A, PTCRA, BANF1P3, ASS1P1, CICP11, AC018442.1, MTND4LP10, MTND1P11, ATRIP, KRT8P23, SLC49A3, RP5-964H19.2, KRTAP10-13P, RP11-97N10.1, AMELX, RP11-1109M24.15, CDH22, RP11-397E7.4, RP6-218J18.2,
OR51H2P, WFIKKN1, RP11-510M2.4, RP11-747H12.1, RP11-565H13.3, MED28P8, ABCA17P, RP5-901A4.5, EXOGP1, ARL2BPP1, IFNL4, CH507-254M2.4, RP11-560A7.1, C6orf47, SLC25A5P5, SUMO2P17, OR51F5P, LGALS7, RP11-296P7.4, RP11-419M24.5, SOX10, IRX1, SLC22A8, OR2A12, FIG4,
GARIN5B, OSCAR, ZNF724, MYL10, CICP20, RP11-549A6.1, ZNF775, BTN1A1, OR10R3P, Z95704.3, SAXO4, CLRN2, YBX1P7, CTD-2258A20.3, RP11-807H22.5, AC006509.4, OR8H1, CCDC154, FAM27E3, ADCY10P1, GALNTL6, EEF1DP5, OR51I1, SPHK1, RP11-140K17.2,
RP1-4G17.5, TEDDM1, RP11-677O4.4, BRWD1P3, CRYAA, EPHA1, SLC5A5, HARS1, MTCO1P51, OR7E8P, USP16, TSNARE1, CHCHD2P9, SH2D7, MARK2P6, CTD-2521M24.10, RP11-420H19.1, KSR2, BEND3P2, CNGA4, SIGLEC1, FAM90A10, P2RX6, RREB1, FCN1,
RP11-333A23.2, RAB44, RP11-355I22.8, GNB5, PLEKHG7, CNGA1, RFPL3S, DRG1, ZBTB14, DNHD1, CALR4P, AC092570.4, TNK1, RP3-497J21.1, PPP1R21, HDAC6, SRCIN1, DUX4L27, SEPTIN4, RP11-927P21.7, BX842568.1, SPATA31A7, DEF6, IGKV1D-17, KRTAP5-9,
RP11-1023L17.1, GGTLC1, MYO5BP3, RP11-385D13.1, PKD1P5, DUSP8P1, RP11-241I20.1, TRPC4, PKNOX2, EEF1A1P34, WFDC10B, AC002984.2, SLC35G3, RP11-794P6.2, OR52I1, CTB-95D12.1, BCORL1, UBXN11, CHIC2, KIF21B, TAS1R3, ZNF890P, NPIPB4, CCDC140, CTB-88F18.2,
RP11-995C19.2, SMIM19, LTA, KRT26, ITGAL, RP11-343H5.4, AC008265.2, ARAP1, FAM90A18, FAM90A19, USP17L24, USP17L25, USP17L26, RYR1, OR51E2, FAM90A16, FAM90A8, HHIPL2, SEC11A, PRRG2, DUSP8P2, FAM90A14, FAM90A9, USP17L23, GABRA2,
FAM90A3, SLC25A6P5, RP11-546B8.1, RP11-49K24.9, FAM90A5, TCEANC, ZFYVE21, PCDHA11, FBXW8, RP11-328C8.2, TRBV7-3, ZBED8, RP1-128M12.3, OR7E29P, WDR4, PGAM1P3, HLA-V, SCARF1, RP11-548K12.6, FCSK, TUBBP8, SLC37A2, SLC27A1, FAM90A4P, FKBP4P2,
CTD-2554C21.1, RP5-1041C10.3, CTD-2033A16.2, SACK1E, U51561.1, TPPP, TNFRSF1B, CCDC88B, USP17L18, RP11-872D17.8, IGSF9, GPR35, SBK1, KRT78, RP11-551L14.4, DUSP15, RP11-798G7.4, PDE10A, PRKD2, AC104389.31, MAMLD1, SPDYE20P, LRRC24, C20orf204, FXYD1,
ZNF320, FLI1, INTS5, AP4M1, DOCK8-AS1, LONRF2P1, NCF1B, TREML1, MAS1, ATP2B3, RP11-130L8.3, RP11-368J22.2, AGAP13P, IRGM, SH3GL1P1, MTND3P2, TOP3BP1, DNM1P46, VASH2, RP4-614O4.11, SPATA31B1P, FKRP, IGHA2, FBXL9P, CSPG4P10,
IL11, IL9RP3, TAFA1, TNS2, FAM90A13, CTD-2014N11.1, PLEKHA7, C16orf96, GRIK5, RP11-648O15.1, ZNF407, IL5RA, OLIG1, IGLV2-34, CTD-3105H18.18, RP11-475E11.2, RANGAP1, OR13E1P, BCAM, CLCN3, SH3TC1, SLC2A4, RP11-516A11.1, IGLV1-50, RNASE4,
OR2A5, RP4-635A23.4, AP000721.4, ZNF101P1, LPIN3, RP11-331G2.6, RP11-325M4.2, ARFRP1, RP11-1360M22.10, OR7E105P, CTD-3092A11.1, ENPP7P6, UCMA, ACAP3, RP11-478L17.1, RP11-552O4.2, KRT16P4, CTSL3P, MYMK, KCNG4, RP11-956A19.1, FAM78B, OR5J1P, RP11-14J7.7, RAD17P1
